N-terminal peptidyl-alanine trimethylation
Escherichia coli K-12, Gene Ontology annotations

The trimethylation of the N-terminal alanine of proteins to form the derivative peptidyl-N,N,N-trimethyl-L-alanine.

Identifier: GO:0018012
Parent terms: is a N-terminal protein amino acid modification
Aspect: biological process
Evidence codes: IMP mutant phenotype

Genes annotated directly (1):
- prmA (ribosomal protein L11 methyltransferase): acts upstream of or within, IMP PMID:331082
